Organism: Homo sapiens
Source: Harmonizome dataset DISEASES Text-mining Gene-Disease Association Evidence Scores
Set type: disease
Association: gene-disease associations from automated text-mining of biomedical literature
Measurement: association by text-mining

Genes (194):
ALB, EVL, F2, SST, NOS3, EDN1, GOT1, GOT2, ALPG, ALPP, ALPL, GCG, UTS2, PKHD1, REN, EDNRA, AVP, HMOX1, GGT1, THPO, F5, AFP, MSN, UTS2R, RAB3D,
UTP4, NOSIP, EDNRB, PGF, MLX, PROS1, TGFB1, SLC22A20P, NPR1, GUCY2C, TNF, BMPR2, LBP, FBL, TIMP1, CNR1, INS, NOS1, HIVEP1, F3, CD79A, FBLL1, MUCL1, FN1, CCN2,
GGT2P, SAA1, PRKCSH, HBA2, F8, VEGFA, APLNR, SERPINC1, NOSTRIN, VWF, PPP1R12A, PTPRE, HBA1, KLF2, GAST, LIN9, PIGA, BCHE, ACER3, ACE, ROCK2, AKT1, JAK2, IL6, CAV1,
ARRB2, PCNA, ITPA, NOS2, DECR1, ANGPT1, HAVCR2, KNG1, APEH, PTGS1, LCOR, CAT, GNAQ, TPMT, TIMP2, SLC50A1, NPPA, ABCB4, CD4, MARS1, ATP6V0C, SOD2, JMJD6, CALCA, PTGS2,
TBXAS1, RPAP3, BLOC1S3, MMP9, PRMT1, PPP1R14A, PDE5A, ACVRL1, APLN, AQP1, TRA2B, ASGR2, NLRP6, ERAS, PRB3, CD163, IFNA1, MAOA, F7, HSP90AA1, ATP8B1, ASGR1, IL1B, PGA4, PGA3,
CTH, GJA4, LECT2, ABCB11, HFE, PTGIR, MMP2, CD34, SEPTIN7, SERPINA1, IGF1, DDAH2, CRP, EPHB4, GPX5, NT5E, GPX4, CFTR, RELT, LARS1, RXFP1, NPY, ENTPD5, STPG1, EFNB2,
GPX1, MYLK3, HRH2, PLAT, ADM, PDE9A, F13A1, IFT122, FBXO2, CNR2, WT1, TBX22, S1PR2, LEP, CYP2E1, GPR135, ABHD5, NR1H4, XDH, VASH1, ATP12A, ATP4A, ARRB1, SRCIN1, WRNIP1,
IFNGR1, CHRFAM7A, NPPC, XPR1, TUBGCP4, PLA2G4A, GSTA3, ARG1, SEMA3A, GSTA2, PTP4A1, MEOX2, GSTA4, ADAMTS13, ENTPD1, GSTA1, ARHGEF7, KRT18, PLG

Gene set: portal hypertension
